# phosphatidylserine floppase activity

Organism: Mus musculus
Source: Gene Ontology annotations
Aspect: molecular function
Evidence codes: EXP inferred from experiment; IBA biological aspect of ancestor; IEA electronic annotation; ISO sequence orthology; ISS sequence or structural similarity

Catalysis of the movement of phosphatidylserine from the cytosolic to the exoplasmic leaflet of a membrane, using energy from the hydrolysis of ATP.

Genes annotated directly (9):
- Abca1 (ATP-binding cassette, sub-family A member 1): enables, ISS; IBA; IEA; ISO
- Abca7 (ATP-binding cassette, sub-family A member 7): enables, IBA; ISO
- Atp11a (ATPase, class VI, type 11A): enables, ISS; IEA; ISO
- Atp11b (ATPase, class VI, type 11B): enables, ISS; ISO
- Atp11c (ATPase, class VI, type 11C): enables, EXP PMID:21423173; EXP PMID:24898253; EXP PMID:24904167; EXP PMID:26799398; 3 more
- Atp8a1 (ATPase phospholipid transporting 8A1): enables, EXP PMID:20224745; IEA; ISO
- Atp8a2 (ATPase, aminophospholipid transporter-like, class I, type 8A, member 2): enables, ISS; IEA
- Atp8b1 (ATPase, class I, type 8B, member 1): enables, ISS; ISO; IEA
- Atp8b3 (ATPase, class I, type 8B, member 3): enables, EXP PMID:14975727; IEA

Identifier: GO:0090556
Synonyms: phosphatidylserine floppase activity (cytosolic to exoplasmic leaflet)
Parent terms: is a floppase activity
